Set: TG(16:1(9Z)/16:0/18:4(6Z,9Z,12Z,15Z))
Species: Homo sapiens
Database: Harmonizome dataset HMDB Metabolites of Enzymes
Link: http://www.hmdb.ca/metabolites/HMDB48473
Set type: metabolite
Association: protein-metabolite associations by manual literature curation
Measurement: association by literature curation

Genes (34):
SLC27A1 LIPA P4HB APOA1 MGLL MOGAT1 LPL APOB DGAT1 MTTP CPT1B CPT2 PLB1 APOA5 CPT1A MOGAT2 CES1 LIPG LIPC PNLIP APOE DGAT2 CEL PNLIPRP1 PNLIPRP2
PNPLA3 CETP PNPLA4 MOGAT3 LIPE CD36 APOC3 LIPF APOA4
